# negative regulation of phosphatidylinositol-3,4,5-trisphosphate 5-phosphatase activity

Organism: Homo sapiens
Source: Gene Ontology annotations
Aspect: biological process
Evidence codes: IDA direct assay

Any process that stops, prevents or reduces the frequency, rate or extent of phosphatidylinositol-3,4,5-trisphosphate 5-phosphatase activity.

Genes annotated directly (1):
- MT-RNR1 (mitochondrially encoded 12S RNA): involved in, IDA PMID:33554779

Identifier: GO:2001145
Parent terms: is a negative regulation of phosphatase activity
